Organism: Mus musculus
Source: miEAA, GO Annotations indirect mature

microRNAs (6):
mmu-miR-19b-3p, mmu-miR-17-5p, mmu-miR-223-3p, mmu-miR-425-5p, mmu-let-7b-5p, mmu-miR-340-5p

microRNA set: cerebellar Golgi cell to granule cell synapse (GO:0099192)
